Disease: Perry syndrome
Species: Caenorhabditis elegans
Database: Alliance of Genome Resources disease annotations
Description: A syndrome characterized by parkinsonism, hypoventilation, depression, and weight loss and that has material basis in heterozygous mutation in the DCTN1 gene on chromosome 2p13.
Identifier: DOID:0060486
Synonyms: parkinsonism with alveolar hypoventilation and mental depression
Parent terms: is a autosomal dominant disease; is a Parkinsonism; is a syndrome; is a Hypoventilation
Evidence codes: IEA electronic annotation

Associated genes (2):
- dnc-1 (Dynactin subunit 1;Dynein associated protein domain-containing protein): marker via orthology, IEA based on DCTN1 (Hsa) | implicated via orthology, IEA based on DCTN1 (Hsa), DCTN1-p150 (Dme), Dctn1 (Mmu)
- tdp-1 (Tar DNA-binding protein homolog 1): marker via orthology, IEA based on TARDBP (Hsa)
